GO term: positive regulation of glucocorticoid biosynthetic process
Species: Sus scrofa
Database: Gene Ontology annotations
Description: Any process that activates or increases the frequency, rate or extent of the chemical reactions and pathways resulting in the formation of glucocorticoids.
Identifier: GO:0031948
Synonyms: up regulation of glucocorticoid biosynthetic process; up-regulation of glucocorticoid biosynthetic process; upregulation of glucocorticoid biosynthetic process
Parent terms: is a regulation of glucocorticoid biosynthetic process; is a positive regulation of steroid hormone biosynthetic process
Regulates: positively regulates glucocorticoid biosynthetic process
Aspect: biological process
Evidence codes: IEA electronic annotation

Genes annotated directly (1):
- MC2R (melanocortin 2 receptor): involved in, IEA
